Organism: Homo sapiens
Source: Harmonizome dataset HuGE Navigator Gene-Phenotype Associations
Set type: phenotype
Association: gene-phenotype associations by automated GWAS curation
Measurement: genetic association by text-mining

Genes (8):
- BRAF (B-Raf proto-oncogene, serine/threonine kinase)
- CTNNB1 (catenin beta 1)
- CYP17A1 (cytochrome P450 family 17 subfamily A member 1)
- CYP1A1 (cytochrome P450 family 1 subfamily A member 1)
- KRAS (KRas proto-oncogene, GTPase)
- PIK3CA (phosphatidylinositol-4,5-bisphosphate 3-kinase catalytic subunit alpha)
- PTEN (phosphatase and tensin homolog)
- TP53 (tumor protein p53)

Gene list: Endometrial Hyperplasia
overdevelopment or increased size, usually due an increased number of cells, of the glandular mucous membrane lining of the uterine cavity that is hormonally responsive during the estrous/menstrual cycle and during pregnancy (Mammalian Phenotype Ontology, MP_0009092)
